GO term: trans-Golgi network transport vesicle
Species: Saccharomyces cerevisiae S288C
Database: Gene Ontology annotations
Description: A vesicle that mediates transport between the trans-Golgi network and other parts of the cell.
Identifier: GO:0030140
Synonyms: TGN transport vesicle; trans-Golgi network constitutive secretory pathway transport vesicle
Parent terms: is a Golgi-associated vesicle; is a transport vesicle; is a clathrin-coated vesicle
Child terms with annotated genes: trans-Golgi network transport vesicle membrane (9); exomer complex (5)
Aspect: cellular component
Evidence codes: IDA direct assay

Genes annotated directly (4):
- DNF3 (aminophospholipid-translocating P4-type ATPase DNF3): located in, IDA PMID:12221123
- BCH2 (Bch2p): located in, IDA PMID:16498409
- BUD7 (exomer complex subunit): located in, IDA PMID:16498409
- CHS6 (Chs6p): located in, IDA PMID:16498409

Further genes annotated to more specific terms (11):
CHS5, BCH1, APM1, APL1, CCC2, CHC1, APS1, APL4, CLC1, APM2, APL2
